RNA polymerase II transcription regulatory region sequence-specific DNA binding
Macaca mulatta, Gene Ontology annotations

Binding to a specific sequence of DNA that is part of a regulatory region that controls the transcription of a gene or cistron by RNA polymerase II.

Identifier: GO:0000977
Parent terms: is a transcription cis-regulatory region binding
Child terms with annotated genes: RNA polymerase II cis-regulatory region sequence-specific DNA binding (1031); RNA polymerase II core promoter sequence-specific DNA binding (19); RNA polymerase II intronic transcription regulatory region sequence-specific DNA binding (9)
Aspect: molecular function
Further genes annotated only to more specific terms: 866
Evidence codes: IBA biological aspect of ancestor; IEA electronic annotation; ISS sequence or structural similarity

Genes annotated directly (5):
- A0A5F7ZAM7: contributes to, IBA
- CUX2 (cut like homeobox 2): enables, IBA; IEA; ISS (occurs in cortical layer II; occurs in cortical layer III)
- PBX1 (PBX homeobox 1): contributes to, IEA | enables, IEA
- TFDP1 (transcription factor Dp-1): contributes to, IBA; IEA
- TFDP2 (transcription factor Dp-2): contributes to, IEA; IBA

Genes annotated directly: enables, IEA; IBA (6):
- AEBP1 (AE binding protein 1)
- CREBRF (CREB3 regulatory factor)
- FOXM1 (forkhead box M1)
- PURB (purine rich element binding protein B)
- TRPS1 (transcriptional repressor GATA binding 1)
- VEZF1 (vascular endothelial zinc finger 1)

Genes annotated directly: enables, IEA (158):
A0A5F8A5A0, ACTN4, ADNP, AR, ATF1, ATF2, ATF3, ATF6, BCL6, BCOR, BORCS8, CEBPB, CREB1, CREB3L3, CREB3L4, CREM, CRX, DACH1, DBP, DEAF1, DLX1, DLX2, DMRT2, E2F7, E4F1,
EBF4, EGR1, EHMT2, ELF5, ESRRG, ETS2, ETV3, ETV5, ETV6, ETV7, FOSL1, FOSL2, FOXC1, FOXC2, FOXD3, FOXF1, FOXF2, FOXK1, GATA1, GATA3, GATA4, GLI1, GLI2, GLI3, GLIS1,
GLIS2, GLIS3, HES6, HES7, HESX1, HINFP, HOXB1, HOXC10, HOXD10, HOXD3, HOXD9, HSF2, IKZF3, IKZF5, IRF1, IRF2, IRF8, JUNB, KAT2B, KLF12, KLF15, KLF3, LEF1, MACROH2A1, MACROH2A2,
MEF2A, MEF2C, MEF2D, MLX, MLXIP, MNT, MYOD1, MYOG, NEUROD2, NFIL3, NFKB1, NHLH1, NHLH2, NKX2-1, NKX2-4, NR1D1, NR1H4, NR1I2, NR1I3, NR2C2, NR3C1, NR4A2, NR5A1, ONECUT3, OTP,
PAX9, PBX2, PKNOX2, PLAG1, PLAGL1, POU3F4, POU4F2, PRDM1, PRDM2, PURA, RARA, RBPJL, RELA, RFX5, RFX6, RORA, RREB1, RUNX1, RUNX3, RXRA, RXRB, SATB1, SATB2, SCRT1, SMAD3,
SMAD5, SMARCA4, SNAI1, SNAI2, SNAI3, SOX13, SP1, SP3, SP5, SREBF1, STAT1, STAT6, SUV39H1, TBX20, TBX22, TBX5, TCF4, TFCP2L1, THAP11, TP53, VSX2, YBX3, ZBED4, ZBTB4, ZBTB5,
ZIC1, ZIC2, ZIC3, ZIC4, ZIC5, ZNF175, ZNF205, ZNF512B

Genes annotated directly: enables, IBA (158):
ZNF777 NPAS1 LOC106996139 ZNF555 LOC720388 LOC721315 ZBED3 RBL1 LOC100425528 LOC719571 ISX ZNF596 SIM2 ZNF597 LOC715936 ZFP90 ZNF620 CDX1 ZNF835 ZNF778 ZNF791 DRGX NPAS3 ZNF696 TFAP2A
ZNF560 ZNF14 PTF1A ZNF267 LOC717030 ZNF77 BARHL1 ALX3 ZNF875 LHX3 HMX2 ARX A0A5F7ZQL2 A0A5F7ZNJ8 CDX2 LHX2 ZNF709 ZNF557 ZNF836 ATF4 ZNF169 LOC696282 ZNF124 LHX4 F6XK81
ZFP41 ZNF558 ZNF80 HOXB8 LOC714265 ZNF180 ZNF544 FIGLA LOC711606 ZNF550 TCF21 RB1 BBX ZNF669 ZNF425 TFAP2E ZNF398 LMX1B LHX6 CUX1 ZNF823 ZNF841 STOX2 GBX1 LOC709453
ZNF517 ZBTB10 SCX ZNF566 ZNF177 ZNF436 LOC709981 HIF3A ZNF589 ZNF133 CDX4 ZBTB46 LHX9 LOC698090 ZNF343 ZFY LHX8 LOC720434 ZNF846 DUXB ZNF529 ZNF10 ZNF559 ZNF599 LOC106996929
ZFP30 TCF24 ZNF619 HOXC8 NFXL1 LOC693665 LOC710545 LOC711566 ZFP69B XBP1 OSR2 HAND1 ZSCAN2 ZNF670 LOC722722 OSR1 ZNF432 ASCL1 LOC710661 LOC114675589 ZNF768 ZNF891 ZNF142 BARX1 ZNF35
ZFP37 BARHL2 ZNF334 TCF23 ZNF621 TCF15 ZNF19 ZNF252 RHOXF1 ZNF674 ZNF556 ZBTB48 ZNF667 RHOXF2 ZFP57 A0A5F7ZYY7 ZNF134 MSX2 ZNF582 RBL2 CIC PEG3 MSC ZNF248 TFAP2B
SIM1 ZNF254 LHX1 ZNF554 LHX5 A0A5F8AQS5 ZNF878 ZNF684

Genes annotated directly: enables, IBA; IEA (34):
A0A1D5Q2R6, AIRE, ALX4, ASCL2, ASCL3, ASCL4, ASCL5, ATF5, BARX2, CASZ1, CDC5L, DMBX1, EPAS1, ESX1, GBX2, HAND2, HIF1A, HMX1, HMX3, HOXD8, LMX1A, MSX1, NFX1, NPAS4, PHOX2A,
PHOX2B, PRDM14, PURG, STOX1, TFAP2C, TFAP2D, TWIST2, USF3, ZBED2

Genes annotated directly: contributes to, IEA (9):
E2F2, E2F3, E2F6, HOXB9, MAX, MXD3, MXI1, RFXANK, RFXAP

Shown not to apply (1):
- TFDP3 (transcription factor Dp family member 3): contributes to, IBA
